# PD231184

Organism: Homo sapiens
Source: Probes & Drugs

Targets (14):
- ALDH1A1 (aldehyde dehydrogenase 1 family member A1): biochemical pActivity 4.5
- CYP1A2 (cytochrome P450 family 1 subfamily A member 2): biochemical pActivity 4.7
- CYP2C19 (cytochrome P450 family 2 subfamily C member 19): biochemical pActivity 6.1
- CYP2C9 (cytochrome P450 family 2 subfamily C member 9): biochemical pActivity 5.9
- CYP2D6 (cytochrome P450 family 2 subfamily D member 6 (gene/pseudogene)): biochemical pActivity 4.8
- CYP3A4 (cytochrome P450 family 3 subfamily A member 4): biochemical pActivity 5.15
- FBXO3 (F-box protein 3): biochemical pActivity 4.8
- FTL (ferritin light chain): biochemical pActivity 4.65
- HPGD (15-hydroxyprostaglandin dehydrogenase): biochemical pActivity 4.45
- HTT (huntingtin): biochemical pActivity 5.25
- LMNA (lamin A/C): biochemical pActivity 4.7
- MAPT (microtubule associated protein tau): biochemical pActivity 4.55
- NPSR1 (neuropeptide S receptor 1): biochemical pActivity 4.9
- RORC (RAR related orphan receptor C): biochemical pActivity 4.45
